Cell type: Interneuron, Prefrontal cortex
Species: Mus musculus
Database: CellMarker 2.0
Cell Ontology: CL:0000099
Papers: Cell type-specific mechanism of Setd1a heterozygosity in schizophrenia pathogenesis. Science advances 2022 (PMID 35245111)
Tissue: Prefrontal cortex
Condition: normal

Marker genes (3):
- Slc32a1 (solute carrier family 32 (GABA vesicular transporter), member 1): experiment (PMID 35245111)
- Gad2 (glutamic acid decarboxylase 2): experiment (PMID 35245111)
- Gad1 (glutamate decarboxylase 1): experiment (PMID 35245111)
